Organism: Bos taurus
Source: Gene Ontology annotations
Aspect: molecular function
Evidence codes: IBA biological aspect of ancestor; IEA electronic annotation; ISS sequence or structural similarity

Genes annotated directly (2):
- DHX36 (DEAH-box helicase 36): enables, ISS; IEA
- NUCLEOLIN (nucleolin multifunctional protein): enables, IBA; IEA

Genes annotated directly: enables, IEA (9):
- CCT5 (chaperonin containing TCP1 subunit 5)
- GNL3 (G protein nucleolar 3)
- IGF2BP2
- IGF2BP3
- LARP1 (La ribonucleoprotein 1, translational regulator)
- LARP6 (La ribonucleoprotein 6, translational regulator)
- PRRC2A (proline rich coiled-coil 2A)
- RNGTT (RNA guanylyltransferase and 5'-phosphatase)
- RSL1D1 (ribosomal L1 domain containing 1)

GO term: mRNA 5'-UTR binding
Binding to an mRNA molecule at its 5' untranslated region.
Identifier: GO:0048027
Synonyms: mRNA 5' UTR binding
Parent terms: is a mRNA binding
